# M9.2 Erythrocytes

Organism: Homo sapiens
Source: BloodGen3 blood transcription modules
Method: co-expression across 16 blood transcriptome conditions

Genes (30):
BCL2L1, SLC4A1, XK, TNS1, TMOD1, ALAS2, EPB42, SELENBP1, TMCC2, GPR146, TENT5C, MARCHF8, GYPB, TUBB2A, CA1, TRIM10, IFIT1B, OSBP2, OR2W3, SNCA, BPGM, FECH, GMPR, SLC14A1, BBOF1,
KRT1, PITHD1, GYPE, PLEK2, NFIX

Module aggregate: A37
